# Brain Diseases, Metabolic, Inborn

Organism: Homo sapiens
Source: DisGeNET, curated associations
Class: Disease or Syndrome

Associated genes (4):
- FOLR1 (folate receptor alpha): score 0.30; CTD; 1 papers
- GLUL (glutamate-ammonia ligase): score 0.30; CTD; 1 papers
- SCO2 (synthesis of cytochrome C oxidase 2): score 0.30; CTD; 1 papers
- NDUFAF2 (NADH:ubiquinone oxidoreductase complex assembly factor 2): score 0.30; CTD; 1 papers

UMLS: C0752109
